# dimethylargininase activity

Organism: Rattus norvegicus
Source: Gene Ontology annotations
Aspect: molecular function
Evidence codes: IBA biological aspect of ancestor; IDA direct assay; IEA electronic annotation; ISO sequence orthology; ISS sequence or structural similarity; TAS traceable author statement

Catalysis of the reaction: N(G),N(G)-dimethyl-L-arginine + H2O = dimethylamine + L-citrulline.

Genes annotated directly (1):
- Ddah1 (dimethylarginine dimethylaminohydrolase 1): enables, IDA PMID:12237779; TAS PMID:9003431; IEA; ISS; 2 more

Shown not to apply (1):
- Ddah2 (DDAH family member 2, ADMA-independent): enables, ISO

Identifier: GO:0016403
Parent terms: is a hydrolase activity, acting on carbon-nitrogen (but not peptide) bonds, in linear amidines
